# WAY-603314

Organism: Homo sapiens
Source: Probes & Drugs

Targets (18):
- ALDH1A1 (aldehyde dehydrogenase 1 family member A1): biochemical pActivity 4.9
- ALOX12 (arachidonate 12-lipoxygenase, 12S type): biochemical pActivity 5.15
- ALOX15 (arachidonate 15-lipoxygenase): biochemical pActivity 4.8
- FBXO3 (F-box protein 3): biochemical pActivity 5.1
- FFP: biochemical pActivity 4.35
- FTL (ferritin light chain): biochemical pActivity 4.55
- HPGD (15-hydroxyprostaglandin dehydrogenase): biochemical pActivity 4.6
- HSD17B10 (hydroxysteroid 17-beta dehydrogenase 10): biochemical pActivity 5.15
- HTT (huntingtin): biochemical pActivity 4.75
- KMT2A (lysine methyltransferase 2A): biochemical pActivity 5.45
- L3MBTL1 (L3MBTL histone methyl-lysine binding protein 1): biochemical pActivity 5.25
- MCL1 (MCL1 apoptosis regulator, BCL2 family member): cellular pActivity 5.2
- MEN1 (menin 1): biochemical pActivity 5.45
- NR4A1 (nuclear receptor subfamily 4 group A member 1): biochemical pActivity 4.59
- POLB (DNA polymerase beta): biochemical pActivity 5.1
- PTPN11 (protein tyrosine phosphatase non-receptor type 11): biochemical pActivity 5.7
- RORC (RAR related orphan receptor C): biochemical pActivity 4.9
- TGR: biochemical pActivity 5.25
